mammary myoepithelium
Homo sapiens, Harmonizome dataset TISSUES Text-mining Tissue Protein Expression Evidence Scores

Set type: tissue
Association: protein-tissue associations from automated text-mining of biomedical literature
Measurement: association by text-mining

Genes (41):
MRTFA, PGM5, SERPINB5, KRT14, OXTR, SERPINB1, LGALS7B, KNL1, ETV1, ETV5, SRF, PDGFD, ACTA2, KRT5, MYLK3, KRT17, CPEB1, CLEC2A, WNT10B, MYOCD, PTH1R, AXIN2, STS, ITGB4, ETV4,
CEBPB, MYH11, ARSH, FGF4, LGALS7, KCNIP4, HGF, CYP1B1, MKI67, GSN, MYLK, VCL, ERBB2, HNF4A, PTHLH, CARD17P
